Gene list: INTEGRAL COMPONENT OF MEMBRANE
Species: Homo sapiens
Database: Enrichr library COMPARTMENTS Curated 2025
Set type: proteins located in a subcellular compartment
Resource: https://compartments.jensenlab.org/Search

Genes (515):
SREBF2, GABRA3, PTK2B, KCNE4, ITGA7, SLC9A1, IKBKB, ITGAD, KCNA6, CHRND, CACNA1G, CNIH3, PTPRA, CACNG5, PIGS, GABRG3, KCNIP1, UQCRQ, SAMM50, APOOL, IL23R, KCNQ5, TRPC5, KCNA4, CACNA1S,
HTR3E, CYBA, ITGAV, CHRNA5, PDIA3, KCNIP4, AKAP6, ITGB2, CNGA1, VWC2, KCNJ5, KCNE2, SCNN1D, LRRC8C, ORAI1, BMP2, SEC14L2, NDUFB5, GLRA2, HSPA2, IL18R1, HTR3C, COL13A1, HSPA9, PRKD2,
GABRA1, EMC8, NDUFA2, VWC2L, ACVRL1, NDUFV3, BAK1, DRD2, OSMR, CHRNB1, CACNG4, S100A9, ATP1A4, CACNB3, SLC25A5, CATSPERB, KCNS3, SCN2B, DNAJC11, RYR3, ATP1B1, IL6ST, GABRQ, CHRNG, CACNG2,
ITGB3, GRIN2C, ATP4B, KCNH1, ABCB6, NDUFS6, ENTHD1, NOX3, LRRC8A, EMC9, KCNJ14, CACNA1F, KCNC4, LOC102723532, JAML, SCN11A, BEST1, ITGA6, PIGT, CHRNA10, EMC10, CACHD1, SHISA9, KCNQ4, VDAC1,
WDR93, KCNMB3, KCNMA1, CD34, ASPH, ITGB4, TANK, GABBR1, IFNL1, KCNB2, ITGB5, ACVR1, NDUFS4, NDUFB11, GRIN2B, TRPC4, NDUFC2-KCTD14, ITGA3, PDE4B, EMC3, RNF31, IL2RA, CNGB3, CACNA2D2, MMGT1,
GP5, LRRC26, KCNAB2, CACNA1A, CHRNA3, HTR3D, KCND3, MEP1B, NCOA3, PKD1, TRIL, NDUFA5, NDUFB1, SCN4A, NDUFC1, SEC14L3, NDUFA9, ITGA5, IRS1, NDUFB8, PDZD11, CALM2, ITGB8, FXYD4, CATSPERQ,
CACNG1, IMMT, RAMP2, CD40, GLRA3, KCNJ8, MICOS10, STAC3, ITGA8, NOX4, NDUFA11, KCNE5, GLRA1, KCNA2, ACVR1C, GABRA5, CNTNAP2, TAPBP, IFNLR1, ITGA11, GPR156, NDUFA6, INSIG2, LRRC8B, NOXO1,
CATSPERE, GRID2, CHRNE, GRM1, NDUFA7, PTGER3, LRRC55, KCNIP3, GRIN3B, DUOX2, AFDN, PKD1L3, CHCHD6, GABRB1, SCN3A, SCN2A, GP9, EMC7, BAX, KCNJ6, CACNA2D1, GABRD, TSPAN33, SCN8A, KCNQ1,
ATP1A3, ABCB8, TRAF3, PKD2L1, CALCRL, TRPM4, NCF1, BEST2, GABRR1, ACVR1B, TGFBR1, CACNA1C, TRPC7, ATP1B3, IL6R, B2M, ATP2A1, UQCRFS1, GRIA4, CCNI, TLR4, NDUFS2, SCN10A, ATP1A2, SHISA8,
CNGB1, CACNA1B, KCNK1, ABCG8, NDUFB9, JAK2, CALCR, PPP2R5C, DRD1, KCNH5, EMC1, EMC4, ITGB7, CSF2RB, PSMA7, SCN5A, NDUFC2, SMDT1, MICU1, ITGA9, DIABLO, ABCG5, KCNA1, IL12RB1, HJV,
CATSPER1, GPAA1, CXCL10, CYBB, CACNA1D, SCN1B, NDUFA3, CACNG3, HCN4, ITGBL1, SCN7A, APOO, SLC25A31, NDUFV1, TRPC1, UQCRB, GRIK4, ATP2A2, FXYD2, ITGA4, NDUFB10, UQCRH, PPIF, FLNA, KCNK4,
CACNA2D3, NDUFS1, CATSPER2, GRIN3A, CHRNB3, IL6, KCNG1, HCN3, ITGA10, KCNS1, CATSPERD, ITGAM, TYK2, AKR1C1, CHRNA9, NDUFA1, IL18RAP, MTX1, TRAF5, KCNG2, MTX3, NDUFA10, CHRNA6, AFG3L2, NDUFA13,
CATSPERT, SPG7, SHISA6, GRIK1, SCN1A, C8A, NDUFB4, CATSPERH, ABCA2, CHRFAM7A, SCNN1B, CNGA3, CSF2, IL10RB, MICU2, HCN2, HSPD1, DPP6, CHRNB4, KCNA10, ITGA2, UQCR10, LRRC52, NDUFA12, KCNJ11,
CACNG6, GRIN2D, NDUFS3, CALR, CATSPERG, HLA-A, GHRHR, DUOX1, GABRR3, CHRNA4, CNTFR, NDUFS7, CHCHD3, HTR3B, RAMP3, RYR2, GRIA3, KCNMB1, UQCRHL, HTRA2, GRIA2, KCNAB3, MCU, NDUFB7, KCNN1,
TRPC6, CASQ2, NDUFAB1, CACNA2D4, BCL2, NDUFS8, PIGK, NDUFV2, ZACN, ITGA2B, ITGA1, OLFM2, ACVR2A, LLGL1, ABCC9, KCNA3, FKBP1B, RNASE1, CNGA4, KCNJ2, KCNH2, ACVR2B, MICU3, EMILIN1, GP1BB,
CACNB2, HTR3A, CHRNA2, RAC2, CHRNA1, GRIA1, INSIG1, GRIK3, TRPC3, C8G, NDUFB6, GABRB3, CLCN7, SLC25A4, LY96, KCNB1, KCNC2, GABRP, GABRG1, KCNQ3, ANO6, KCNJ3, ADAM10, LRRC38, FXYD1,
MTX2, NCF4, SDCBP, PIGU, KCNG3, NDUFS5, NDUFB3, AKAP9, CATSPERZ, STXBP5, CACNG8, NOX1, SCNN1A, DPP10, CATSPER4, UQCRC2, MICOS13, SCN9A, PDE4D, BCS1L, KCNV1, INSRR, EFCAB9, KCNQ2, ITGB6,
CATSPER3, C8B, C5, EMC6, CHCHD10, PRKCA, KCNE1, GABRA4, CNGA2, KCNF1, CACNA1H, IL2RB, KCNMB4, KCNK6, GABRB2, KCNC1, NCF2, MCUB, GLRB, CHUK, NOXA1, TRAF6, LRRC8D, ITGB1, GRIN2A,
KCNG4, NDUFB2, KCNV2, KCNS2, KCNA7, KCNN4, GABRE, GRIK5, RYR1, OSTM1, UNC80, KCNJ16, KCNE3, SCNN1G, ITGAL, ATP12A, CCDC51, GABRA6, KCNJ4, INSR, CNIH2, MEP1A, KCND1, CHRNB2, GP1BA,
CACNB4, NDUFA8, ABHD6, HCN1, KCNC3, GABBR2, PKD1L1, KCNIP2, ATP1B2, CACNA1E, ITGAX, SCN4B, PLN, ATP4A, RAMP1, CALM3, CACNG7, GPRIN1, IL13RA1, CSF2RA, IGF1R, EMC2, KCNAB1, KCNH4, LRRC8E,
ITGAE, PLEKHA7, BIRC2, ABCD4, GABRA2, GABRR2, GABRG2, KCND2, KCNA5, CACNB1, NOX5, SCN3B, ABCC8, CALM1, TAPBPL
